# telomere maintenance via telomerase

Organism: Gallus gallus
Source: Gene Ontology annotations
Aspect: biological process
Evidence codes: IBA biological aspect of ancestor; IEA electronic annotation; ISS sequence or structural similarity

The maintenance of proper telomeric length by the addition of telomeric repeats by telomerase.

Genes annotated directly (10):
- DKC1 (dyskerin pseudouridine synthase 1): involved in, IEA; ISS
- POT1 (protection of telomeres 1): involved in, IEA; ISS
- PTGES3 (prostaglandin E synthase 3): involved in, IBA
- RPA1 (replication protein A1): involved in, IBA
- TERF1 (telomeric repeat binding factor 1): involved in, IBA; IEA
- XRCC5 (X-ray repair cross complementing 5): involved in, IEA
- HMBOX1 (homeobox containing 1): involved in, IEA
- RAD50 (RAD50 double strand break repair protein): involved in, IBA; IEA
- ACD (adrenocortical dysplasia homolog): involved in, IEA
- TERT (telomerase reverse transcriptase): involved in, IBA; IEA

Identifier: GO:0007004
Synonyms: telomerase-dependent telomere maintenance
Parent terms: is a RNA-templated DNA biosynthetic process; is a telomere maintenance via telomere lengthening
